Organism: Homo sapiens
Source: Enrichr library Achilles fitness
Set type: genes whose shRNA knockdown changes the fitness of a cancer cell line more than in other lines
Resource: http://www.broadinstitute.org/achilles

Fitness increased (134):
- ABCB1 (ATP binding cassette subfamily B member 1)
- ACTR3 (actin related protein 3)
- ADI1 (acireductone dioxygenase 1)
- AGAP3 (ArfGAP with GTPase domain, ankyrin repeat and PH domain 3)
- AGPS (alkylglycerone phosphate synthase)
- ALDOA (aldolase, fructose-bisphosphate A)
- ARCN1 (archain 1 coat protein complex I subunit delta)
- ARHGEF12 (Rho guanine nucleotide exchange factor 12)
- ATP6V0C (ATPase H+ transporting V0 subunit c)
- AVIL (advillin)
- CALML4 (calmodulin like 4)
- CAMK1D (calcium/calmodulin dependent protein kinase ID)
- CAPZB (capping actin protein of muscle Z-line subunit beta)
- CCND2 (cyclin D2)
- CCNK (cyclin K)
- CDC40 (cell division cycle 40)
- CDC5L (cell division cycle 5 like)
- CDH5 (cadherin 5)
- CDK18 (cyclin dependent kinase 18)
- CHID1 (chitinase domain containing 1)
- CHRNB2 (cholinergic receptor nicotinic beta 2 subunit)
- CLEC2D (C-type lectin domain family 2 member D)
- COL13A1 (collagen type XIII alpha 1 chain)
- COPA (coat protein complex I subunit alpha)
- COPE (coat protein complex I subunit epsilon)
- COPZ1 (coat protein complex I subunit zeta 1)
- CRYBB2 (crystallin beta B2)
- CUTC (cutC copper transporter)
- DCLRE1C (DNA cross-link repair 1C)
- EFEMP2 (EGF-like fibulin extracellular matrix protein 2)
- EFTUD2 (elongation factor Tu GTP binding domain containing 2)
- EIF2S2 (eukaryotic translation initiation factor 2 subunit beta)
- ENAM (enamelin)
- EPB41L1 (erythrocyte membrane protein band 4.1 like 1)
- EPCAM (epithelial cell adhesion molecule)
- F2 (coagulation factor II, thrombin)
- FCGR2A (Fc gamma receptor IIa)
- FZD3 (frizzled class receptor 3)
- GAB1 (GRB2 associated binding protein 1)
- GBX1 (gastrulation brain homeobox 1)
- GLYCTK (glycerate kinase)
- GNS (glucosamine (N-acetyl)-6-sulfatase)
- GTF2IRD1 (GTF2I repeat domain containing 1)
- GUCY2C (guanylate cyclase 2C)
- GVINP1 (GTPase, very large interferon inducible pseudogene 1)
- H3C11 (H3 clustered histone 11)
- HMGB1 (high mobility group box 1)
- HMSD (histocompatibility minor serpin domain containing)
- HRAS (HRas proto-oncogene, GTPase)
- HSDL2 (hydroxysteroid dehydrogenase like 2)
- HSPD1 (heat shock protein family D (Hsp60) member 1)
- HTR7 (5-hydroxytryptamine receptor 7)
- IARS2 (isoleucyl-tRNA synthetase 2, mitochondrial)
- IL1B (interleukin 1 beta)
- IL7 (interleukin 7)
- ILF2 (interleukin enhancer binding factor 2)
- ISY1 (ISY1 spliceosome associated protein)
- ISY1-RAB43 (ISY1-RAB43 readthrough)
- JAG2 (jagged canonical Notch ligand 2)
- KCNA1 (potassium voltage-gated channel subfamily A member 1)
- KDM3B (lysine demethylase 3B)
- KHDRBS1 (KH RNA binding domain containing, signal transduction associated 1)
- KLHL9 (kelch like family member 9)
- LPAR2 (lysophosphatidic acid receptor 2)
- LSM3 (LSM3 homolog, U6 small nuclear RNA and mRNA degradation associated)
- MAT1A (methionine adenosyltransferase 1A)
- MC5R (melanocortin 5 receptor)
- MTREX (Mtr4 exosome RNA helicase)
- MYBBP1A (MYB binding protein 1a)
- NAA38 (N-alpha-acetyltransferase 38, NatC auxiliary subunit)
- NDC1 (NDC1 transmembrane nucleoporin)
- NEDD8 (NEDD8 ubiquitin like modifier)
- NR6A1 (nuclear receptor subfamily 6 group A member 1)
- NSD2 (nuclear receptor binding SET domain protein 2)
- OCRL (OCRL inositol polyphosphate-5-phosphatase)
- OR1B1 (olfactory receptor family 1 subfamily B member 1)
- OR7E91P (olfactory receptor family 7 subfamily E member 91 pseudogene)
- PADI3 (peptidyl arginine deiminase 3)
- PAX8 (paired box 8)
- PDCD1 (programmed cell death 1)
- PDILT (protein disulfide isomerase like, testis expressed)
- PIK3CG (phosphatidylinositol-4,5-bisphosphate 3-kinase catalytic subunit gamma)
- PLA2R1 (phospholipase A2 receptor 1)
- PMPCB (peptidase, mitochondrial processing subunit beta)
- PNP (purine nucleoside phosphorylase)
- POLDIP3 (DNA polymerase delta interacting protein 3)
- POLE (DNA polymerase epsilon, catalytic subunit)
- POLR2K (RNA polymerase II, I and III subunit K)
- PRDM2 (PR/SET domain 2)
- PRKCI (protein kinase C iota)
- PSMA3 (proteasome 20S subunit alpha 3)
- PSMA4 (proteasome 20S subunit alpha 4)
- PSMB5 (proteasome 20S subunit beta 5)
- PSMC4 (proteasome 26S subunit, ATPase 4)
- PSMD7 (proteasome 26S subunit, non-ATPase 7)
- PTEN (phosphatase and tensin homolog)
- PTPN11 (protein tyrosine phosphatase non-receptor type 11)
- PUF60 (poly(U) binding splicing factor 60)
- RAB35 (RAB35, member RAS oncogene family)
- RANBP9 (RAN binding protein 9)
- RIOK1 (RIO kinase 1)
- RNF168 (ring finger protein 168)
- RNF34 (ring finger protein 34)
- RPL34 (ribosomal protein L34)
- RPL6 (ribosomal protein L6)
- RPS10 (ribosomal protein S10)
- RPS10-NUDT3 (RPS10-NUDT3 readthrough)
- RPS15A (ribosomal protein S15a)
- RPS25 (ribosomal protein S25)
- RRAGA (Ras related GTP binding A)
- RUVBL1 (RuvB like AAA ATPase 1)
- SAP30L (SAP30 like)
- SLC12A1 (solute carrier family 12 member 1)
- SLC30A8 (solute carrier family 30 member 8)
- SLITRK4 (SLIT and NTRK like family member 4)
- SMPD1 (sphingomyelin phosphodiesterase 1)
- SNRPB (small nuclear ribonucleoprotein polypeptides B and B1)
- SNW1 (SNW domain containing 1)
- SPATS2L (spermatogenesis associated serine rich 2 like)
- SPNS1 (SPNS lysolipid transporter 1, lysophospholipid)
- TMED2 (transmembrane p24 trafficking protein 2)
- TNFSF12 (TNF superfamily member 12)
- TNP1 (transition protein 1)
- TRAF4 (TNF receptor associated factor 4)
- TXNRD1 (thioredoxin reductase 1)
- UBXN8 (UBX domain protein 8)
- UTP4 (UTP4 small subunit processome component)
- UTRN (utrophin)
- VCP (valosin containing protein)
- WBP11 (WW domain binding protein 11)
- ZNF420 (zinc finger protein 420)
- ZNF439 (zinc finger protein 439)
- ZNF780B (zinc finger protein 780B)
- ZNF84 (zinc finger protein 84)

Fitness decreased (159):
ABAT, ACAT1, ACTL8, ADK, AHCYL1, AKT2, ANXA1, AP1S2, ARID1A, ARPC1B, BLOC1S1, BLOC1S1-RDH5, BMP2K, CCL19, CCL25, CDH3, CETP, CFLAR, CLSTN2, CNOT7, CPAP, CSF1, CTU1, CXCL1, DDX17,
DMAC2L, EBF1, ECH1, ESRRA, FBN2, FBXW11, FOXD3, FRAT1, FREM1, FRMPD2B, FURIN, GABRB3, GJA4, GNA14, GNE, GPR143, GRIK3, GSDME, GTF2A1L, GTF2A2, HCAR1, HIC1, HLA-DQA1, HNRNPA1, HNRNPA1L2,
HNRNPA1P10, HNRNPH3, HSPA4, IFNA6, IFNA8, IGF1R, IMPG2, INSM2, IP6K3, IRF2BPL, IRF4, ITPK1, KCNK4, KIR2DS4, KRT1, LILRA3, LOC100506859, LRP11, LTB4R, LUZP4, MAD1L1, MAP3K8, MAP4K2, MAPT, MBNL1,
MC3R, MCTP1, MED19, MIF, MLLT1, MNX1, MOCS2, MPG, MS4A2, MTNR1B, NIN, NR2F6, NRL, NUP58, OR10R2, OR1N2, OR2G3, OR2H1, OR8G5, P2RY10, PARP14, PARP6, PCDH15, PDE4DIP, PDHA2,
PDK2, PEX11B, PGM1, PIGK, PLA2G6, PLK4, PLPPR3, POLR2C, PPID, PRDX6, PRPF6, PSKH2, PTCH1, RAB15, RAB6B, RABIF, RASD2, RBBP7, RGS16, RHOT2, ROCK2, RWDD2A, SBK1, SEC23B, SETBP1,
SIAE, SLAMF7, SLC33A1, SLC6A16, SLCO1B1, SLK, SMPDL3A, SPSB1, SPTAN1, SRSF2, STK17B, STRN4, STX4, SUB1, SUZ12, SYNRG, TAF11, TAF13, TAP2, TCF3, TCF4, TCN2, THAP12, TOX2, TRAIP,
TRIM60, U2AF1L4, USP40, UVRAG, WDR90, YPEL2, ZNF692, ZNF707, ZNF775

Gene list: KMS12BM-haematopoietic and lymphoid tissue
